Gly-tRNA(Ala) deacylase activity
Mus musculus, Gene Ontology annotations

Catalysis of the reaction: glycyl-tRNA(Ala) + H2O = tRNA(Ala) + glycine + H+.

Identifier: GO:0106026
Parent terms: is a aminoacyl-tRNA deacylase activity
Aspect: molecular function
Evidence codes: EXP inferred from experiment; IEA electronic annotation; ISO sequence orthology; ISS sequence or structural similarity

Genes annotated directly (2):
- Dtd1 (D-tyrosyl-tRNA deacylase 1): enables, ISS; IEA
- Dtd2 (D-tyrosyl-tRNA deacylase 2): enables, EXP PMID:29410408; IEA; ISO
